# nucleolar large rRNA transcription by RNA polymerase I

Organism: Aspergillus nidulans FGSC A4
Source: Gene Ontology annotations
Aspect: biological process
Evidence codes: IBA biological aspect of ancestor; IEA electronic annotation

The synthesis of the large ribosomal RNA (rRNA) transcript which encodes several rRNAs, e.g. in mammals 28S, 18S and 5.8S, from a nuclear DNA template transcribed by RNA polymerase I.

Genes annotated directly: involved in, IBA (5):
- ANIA_00360 (SWIB/MDM2 domain protein)
- ANIA_01391 (uncharacterized protein)
- ANIA_01842 (uncharacterized protein)
- ANIA_05921 (uncharacterized protein)
- ANIA_10501 (TFIIB-type zinc finger domain-containing protein)

Genes annotated directly: involved in, IEA (9):
ANIA_00192, ANIA_00752, ANIA_02415, ANIA_03933, ANIA_06558, ANIA_06706, ANIA_09102, ANIA_10970, ANIA_11183

Identifier: GO:0042790
Synonyms: transcription of nuclear large rRNA transcript from RNA polymerase I promoter; transcription of nuclear rRNA large Pol I transcript; transcription of nucleolar large rRNA by RNA polymerase I
Parent terms: is a transcription by RNA polymerase I; is a rRNA transcription
